arylformamidase activity
Danio rerio, Gene Ontology annotations

Catalysis of the reaction: N-formyl-L-kynurenine + H2O = formate + L-kynurenine.

Identifier: GO:0004061
Parent terms: is a hydrolase activity, acting on carbon-nitrogen (but not peptide) bonds, in linear amides
Aspect: molecular function
Evidence codes: IEA electronic annotation

Genes annotated directly (1):
- afmid (arylformamidase): enables, IEA
